# cellular response to diterpene

Organism: Rattus norvegicus
Source: Gene Ontology annotations
Aspect: biological process
Evidence codes: IDA direct assay

Any process that results in a change in state or activity of a cell (in terms of movement, secretion, enzyme production, gene expression, etc.) as a result of a diterpene stimulus.

Genes annotated directly (1):
- Nfkb1 (nuclear factor kappa B subunit 1): involved in, IDA PMID:19765580

Identifier: GO:1904630
Parent terms: is a cellular response to lipid; is a response to diterpene
